TG(14:1(9Z)/20:2n6/18:1(11Z))
Homo sapiens, Harmonizome dataset HMDB Metabolites of Enzymes

Link: http://www.hmdb.ca/metabolites/HMDB48117
Set type: metabolite
Association: protein-metabolite associations by manual literature curation
Measurement: association by literature curation

Genes (34):
LIPC, CETP, PNLIPRP1, SLC27A1, LIPE, APOB, APOC3, MOGAT1, PNPLA4, P4HB, PNLIPRP2, APOE, MGLL, MOGAT3, LIPF, CPT1B, LIPA, CPT1A, LPL, CEL, CPT2, LIPG, APOA1, APOA4, APOA5,
MOGAT2, DGAT1, PNLIP, MTTP, PLB1, CD36, CES1, PNPLA3, DGAT2
